Organism: Homo sapiens
Source: ChEA3 tissue library, adipose
Content: genes co-expressed with the factor in samples of this tissue

Co-expressed genes (300):
ZFAND5, PPP1CB, MBNL2, SLC10A6, H3-3B, MBNL1, OSBPL9, TSC22D3, FBXO11, SP3, MEF2A, PUM2, SMAD4, RSBN1, PTBP2, VAPA, VEZF1, ZMYND11, DDX5, GPBP1, CSGALNACT1, RP11-490K7.4, LUC7L2, MAGI3, PPP4R3A,
SF3B1, SGMS1, ELF1, FBXL3, ELF2, PUM1, HNRNPA3, CDK19, DDX3X, SP4, JADE1, PELI2, MSL2, RBM39, PAFAH1B1, CTNNB1, ACE2, SPAG9, CNBP, HNRNPK, MAP4K3, SRSF10, TENT4B, YTHDC1, EDNRB,
FBXW2, PLCB4, JAK2, PAXBP1, UBE2D3, CNOT6L, HNRNPH1, RBMS1, TXNIP, RNF38, SEPTIN7, STAG1, QKI, AEBP2, HNRNPA1L2, UBE2B, TSPAN2, PPM1A, VPS54, NONOP2, HECA, PDK4, PRP4K, GGNBP2, KLF6,
SMC5, FNBP1L, CELF2, WDR26, AGFG1, RNF139, IGIP, NFYB, SRSF5, CYBRD1, GPCPD1, BMP5, KLHL13, RBBP6, MTF2, ABI1, ZSWIM6, CTD-2623N2.3, TSPAN7, CCNT2, APPL1, PIK3R1, ARRDC3, USP12, RANP4,
HDC, AC016831.6, YPEL2, SON, BTAF1, DACH1, PPP2R5E, HNRNPA2B1, ZBTB18, FCHO2, MAN1A1, PICALM, MAPK8, LRCH1, TMEM252, MSANTD2, BET1P1, FBXW7, C1orf21, RNF146, LRRC1, ZC3H7A, CREBZF, CSGALNACT2, FOXO3,
CREBRF, SYNCRIP, INTS6L, PRKAA1, LSM14A, PURB, LIFR, RPL7L1P12, PLCL1, ZNF326, SLAIN1, UFL1, KLF7, BNIP2, HBP1, MAP3K8, VAMP4, ELL2P1, WAC, FOXO1, EPS8, CDK17, RP11-157J24.1, NPNT, TM9SF3,
FOLH1, TOP2B, CPNE8, KDM7A, MTMR7, EPC2, RIOK3, KRIT1, DYRK1A, ENPP5, RPS6KA3, ROCK2, C1GALT1P1, CFAP43, FYRD1, PCF11, SUMO4, CYCSP52, TMEM100, DDX50, PIAS1, CTBP2, ARHGAP6, POLR2MP1, TBC1D15,
NCOA7, NSG1, RP11-613H2.2, RP11-384B12.2, SMAD7, POTEKP, HNRNPA1P43, CSNK1A1L, TGFBR3, EIF1P7, SWAP70, PGAM1P2, TUBB8, RP11-482L11.1, ELOVL7, EIF1P4, MEDAG, FLT1P1, FHIP2A, KBTBD2, VDAC2P2, GALNT18, POTEJ, RP11-382J24.2, H3-5,
HMGB1, CTC-512J14.7, RP3-486I3.4, ACTBL2, VEGFA, CTD-2350C19.5, CTBP2P7, TTC19, RP11-305L7.5, ACTN4P1, FAR1, SERBP1P3, CLIC4P3, RANP8, CUL3, RP11-28P17.3, HNRNPA3P2, PON1, AC004854.5, HNRNPA1P56, PSMA6P1, RP11-574M7.2, ENSAP1, GNAI2P1, RP11-137N23.1,
UBE2D3P1, TUBB4BP7, CCT8P1, RP11-490K7.1, RP11-1217F2.1, RAP1AP, RP11-795H16.2, PSMC1P8, CTD-2179L22.1, RPL18P13, RP11-697N18.1, BRAFP1, PELI1, MYL6P2, CPSF6, EIF5P1, HNRNPA1P46, CLIC1P1, SLC25A5P5, SUCLG2P2, RP11-166J22.1, SAR1AP1, ACTG1P21, RP11-603K19.1, CFL1P4,
RP11-618N24.1, AC005795.1, NUCKS1P1, EIF4A1P6, ARL15, TUBB1P1, RP3-510O8.3, HMGN2P40, RP4-803A2.1, PKLR, CTD-2313D3.1, RP11-452K20.1, RP11-615I2.3, PPP3CA, CDC42P5, RPS15AP9, RP11-177C12.4, SRSF11, RAP1B, RHBDF1P1, RPL21P6, RPS4XP10, RPL34P33, ACTBP2, AC139143.2,
KRT8P5, SHC1P1, AL138479.3, RP11-147K6.2, LIPJ, HIPK3, MAP2K4P1, SEPTIN7P8, RPS4XP17, KRT8P10, FAM8A3P, RP11-367J7.4, MAPRE1P1, RPL10P1, OR7E162P, CALM2P3, RP11-543E8.2, DNAJA1P3, RPS7P6, RP11-265B8.5, HNRNPKP3, TUBB8P9, BCLAF1, PCNP, PLSCR4

Transcription factor: KLF9 (KLF transcription factor 9)
